# ovarian dysgenesis 7

Organism: Homo sapiens
Source: GenCC gene-disease validity submissions

Genes (1):
- MRPS22 (mitochondrial ribosomal protein S22): limited (autosomal recessive, Labcorp Genetics (formerly Invitae)) PMID:29566152; strong (autosomal recessive, PanelApp Australia) PMID:29566152

Identifier: MONDO:0020857
